Organism: Homo sapiens
Source: Enrichr library Reactome 2022
Set type: genes taking part in a curated pathway
Resource: https://reactome.org/download-data

Genes (29):
AHCYL1 BTK CALM1 GRAP2 GRB2 IGLL5 ITK ITPR1 ITPR2 ITPR3 LCP2 LYN NFATC1 NFATC2 NFATC3 PLCG1 PLCG2 PPP3CA PPP3CB PPP3R1 SHC1 SOS1 SPNS1 SYK TEC
TXK VAV1 VAV2 VAV3

Set: FCERI Mediated Ca+2 Mobilization R-HSA-2871809
